GO term: nuclear membrane reassembly
Species: Canis lupus familiaris
Database: Gene Ontology annotations
Description: The reformation of the nuclear membranes following their breakdown in the context of a normal process.
Identifier: GO:0031468
Parent terms: is a membrane assembly; is a nuclear membrane organization
Child terms with annotated genes: mitotic nuclear membrane reassembly (3)
Aspect: biological process
Evidence codes: IBA biological aspect of ancestor; IEA electronic annotation

Genes annotated directly (3):
- CHMP4A (charged multivesicular body protein 4A): involved in, IBA; IEA
- CHMP4C (charged multivesicular body protein 4C): involved in, IBA; IEA
- CHMP7 (charged multivesicular body protein 7): involved in, IBA; IEA

Genes annotated directly: involved in, IEA (9):
SPAST, CHMP2A, LOC119865231, UBXN2B, NSFL1C, ANKLE2, CHMP1A, CHMP3, CHMP2B

Genes annotated directly: involved in, IBA (4):
- CHMP5 (charged multivesicular body protein 5)
- CHMP4B (charged multivesicular body protein 4B)
- LEMD2 (LEM domain nuclear envelope protein 2)
- LEMD3 (LEM domain containing 3)

Further genes annotated to more specific terms (2):
- BANF1 (barrier to autointegration nuclear assembly factor 1)
- REEP3 (receptor accessory protein 3)
